# primary ovarian follicle growth (GO:0001545)

Organism: Mus musculus
Source: miEAA, GO Annotations indirect mature

microRNAs (1):
- mmu-miR-503-5p
